GO term: calcium-dependent cell-matrix adhesion
Species: Rattus norvegicus
Database: Gene Ontology annotations
Description: The binding of a cell to the extracellular matrix via adhesion molecules that require the presence of calcium for the interaction.
Identifier: GO:0016340
Parent terms: is a cell-matrix adhesion
Aspect: biological process
Evidence codes: IMP mutant phenotype; ISO sequence orthology

Genes annotated directly (2):
- Trpm7 (transient receptor potential cation channel, subfamily M, member 7): acts upstream of or within, ISO
- Dag1 (dystroglycan 1): involved in, IMP PMID:12177244
